Gene list: Tay Sachs disease
Species: Homo sapiens
Database: Enrichr library Rare Diseases AutoRIF ARCHS4 Predictions
Set type: genes associated with a disease
Resource: https://amp.pharm.mssm.edu/geneshot/

Genes (200):
ANXA11, VSIG4, AP5B1, TRIM25, PILRA, AOAH, NCF2, TGOLN2, LITAF, C1QC, CMKLR1, RNF19B, ADA2, HEXB, CLCN7, THEMIS2, TOM1, MS4A7, GAA, LGALS9, IFNGR2, CAPG, C5AR1, TNFRSF1B, CD68,
STAB1, OSCAR, LYN, PLA2G7, TMBIM1, FOSL2, PSAP, LGMN, SDF4, FPR3, LILRB2, LAMP1, FCGRT, METRNL, FERMT3, PIK3R5, WDR81, ITGAM, OGFR, LHFPL2, UNC93B1, STX11, PLEKHM2, HK3, IL6R,
CHST11, SRC, IL13RA1, CCRL2, GRN, SLCO2B1, ACP5, CXCL16, SPHK1, NR1H3, STAT6, TPCN1, SCPEP1, MAN2B1, MOB3C, MMP9, LACTB, CYP27A1, GM2A, CTSZ, ELF4, CTSD, RAB35, C3AR1, TYROBP,
SLC15A3, EHD1, ACSL1, ZC3H12A, RAB7B, CTSL, CSF1R, ACP2, TREM2, MAPKAPK2, CHMP4B, IFI30, NPL, GPR84, RASSF4, FLVCR2, NINJ1, NFKB2, GAK, TNFRSF14, TGFB1, RXRA, SIRPA, TBXAS1, ITGAX,
C1QA, SPI1, FCER1G, CD14, CTSH, LILRB4, EHBP1L1, TPP1, TLN1, TNFAIP2, HMOX1, TCIRG1, RELB, IGF2R, SIGLEC9, LILRB3, CTSS, RPS6KA1, PPM1M, VASP, CTSA, ZNF710, MMP19, STK40, CEBPB,
TLR4, ADAP2, SQOR, GNAI2, PFKFB3, IRF5, APOBR, ARRB2, GRINA, NUCB1, APOC1, AMPD3, PRKCD, TYMP, CREG1, MGAT1, IL10RA, TNS3, ARHGAP31, TICAM1, ISY1-RAB43, RAB20, CHST15, MYO9B, CTSB,
TLR2, PI4K2A, EMILIN2, ICAM1, CCR1, RAPGEF1, CCR5, CD84, CYBA, RNASE1, CD163, STXBP2, SBNO2, BCL3, USF2, TMEM127, HCK, SLC49A3, PLXND1, FURIN, LILRB5, IL17RA, SLC43A2, ARAP1, TNFSF13,
ARHGEF11, GNS, PNPLA6, RAB5C, CYBB, NAGLU, PKD2L1, TLR8, FTL, ARHGEF2, SIGLEC1, MPEG1, TNIP1, PIK3AP1, PLAUR, PACSIN2, CD4, TBC1D2B, SLAMF8, SLC8B1, ABCD1, PLEKHO2, LAPTM5, FUCA1, ASAH1
